Organism: Homo sapiens
Source: GeneSigDB
Tissue: Lung
Study organism: Human
Platform: Affymetrix human genome U133 (HG-U133A and HG-133B)
Source paper: PMID 16449190, TableS11

Genes (55):
ADAMTS1, ADAMTS5, AIFM1, AKT1, AKT2, AL109749.1, AMH, ANOS1, ASNS, BAX, BCAT1, CAMK4, CCN1, CCN3, CCND3, CD9, CDH1, CXCR4, DUSP6, EDNRA, EEF1A1, EIF4EBP1, ENDOG, ENPEP, EPHA3,
FAS, FGFR3, FN1, FXYD5, HOXA5, HRK, IDS, IKBKG, INCENP, IRAK1, LOX, MAPK14, MDM4, MPP1, MYB, MYC, MZF1, NAMPT, NAP1L3, NEDD9, NR0B1, PGF, PLAGL1, SCARB1, SCG5,
SFRP1, SNCA, SRF, TGFB1, VEGFA

Signature: Lung_Bridges06_55genes
Table S1. Descriptive information about apoptosis-associated genes from PathwayAssist model
